# protein folding chaperone (GO:0044183)

Organism: Rattus norvegicus
Source: miEAA, GO Annotations indirect mature

microRNAs (4):
rno-miR-378a-3p, rno-miR-1-3p, rno-miR-17-5p, rno-miR-378a-5p
